Organism: Danio rerio
Source: Gene Ontology annotations
Aspect: biological process
Evidence codes: IBA biological aspect of ancestor; IEA electronic annotation; IMP mutant phenotype; ISS sequence or structural similarity

Genes annotated directly (4):
- apc (APC regulator of WNT signaling pathway): acts upstream of or within, IMP PMID:15358764
- dchs1a (dachsous cadherin-related 1a): involved in, IBA
- dlx3b (distal-less homeobox 3b): involved in, IBA
- tcf21 (transcription factor 21): involved in, ISS

Genes annotated directly: involved in, IEA (29):
efemp1, fbn1, nid1a, nell2a, adgrl4, adgrf6, nell2b, adgre14, umodl1, ltbp1, zgc:66455, adgre5b.1, nid2b, svep1, nid2a, adgre5b.3, adgre5a, npnta, fbn2, hmcn2, si:ch211-221n20.8, egf, dlc, si:ch73-105b23.6, adgre13,
adgrf8, fbn3, megf6a, egfl6

Further genes annotated to more specific terms (190):
tcf7l1a, gmds, pou3f2b, mib1, ankrd55, rbm24a, pcdh15a, fitm2, ush1c, agr2, e2f8, osr1, ovol1a, irx3b, irf7, tnfrsf21, ccdc88c, rfx6, hcn1, grxcr1a, pho, tmem132e, cdx4, ascl1a, lmx1bb,
cdkal1, tcf7, insm1a, dachb, otofb, lepr, meis1b, mpped2, ubiad1, dctn2, amotl2b, foxi3a, shha, myo1b, plk4, jag2a, kdf1b, nkx6-2, ezh1, kdr, ada2b, slc43a1a, med24, tjp2a, pax6a,
mcoln1a, sall3b, kirrel2, si:dkey-222f2.1, insm1b, tjp3, pacsin1b, fn1a, fgf3, si:dkey-222n6.2, tsc2, foxi3b, tgm1, wars1, brca2, tll1, krit1, e2f5, prkci, capn12, pitx3, smo, kank2, foxc1a, myt1b,
sall1b, lclat1, thsd7aa, wrn, rilpl1, gfi1ab, myo9aa, bfsp1, arxa, iqgap2, atoh1a, hnf1ba, tcf7l2, kdrl, nr5a2, ets1, smpx, shroom3, wnt11f2, clrn2, atf4a, slc30a8, tgm1l2, etv4, rilpl2,
myo6b, amotl2a, myo7aa, slc33a2, clvs2, tomt, srgap2, krt5, glis3, stab2, cldn7b, slc26a2, ush1ga, atp11a, ins, inpp5e, jag1b, lhfpl5b, pax6b, gck, kdf1a, inf2, prox1a, tdrd7a, s1pr2,
etv5a, coq8b, cdh2, slc4a2b, e2f7, myo6a, wfs1b, tyro3, tfap2a, mafba, isl1a, dcdc2b, npas4l, apol1, nr2f2, tdrd7b, cops5, zgc:136930, tcf7l1b, trrap, glcci1b, hsf4, slc44a4, kmo, prkceb,
pdzd7b, ide, tnfrsf19, ezrb, sall3a, irx4a, krt4, sipa1l3, dhps, efhc2, mvda, mcoln1b, pax5, gmnc, hand2, shhb, gpr156, foxj1b, ptger3, plaat1, atp6v0d1, anln, krt8, neurod1, si:ch211-167j9.5,
stat3, abcb6a, gcga, myh9a, dlx4b, tgm1l6, lrp5, itga4, gla, hnf4a, eng, sall1a, cep63, ybx1, pikfyve

GO term: epithelial cell differentiation
The process in which a relatively unspecialized cell acquires specialized features of an epithelial cell, any of the cells making up an epithelium.
Identifier: GO:0030855
Parent terms: is a cell differentiation; part of epithelium development
Child terms with annotated genes: epithelial cell development (72); columnar/cuboidal epithelial cell differentiation (17); epidermal cell differentiation (72); polarized epithelial cell differentiation (5); epithelial cell differentiation involved in kidney development (35); enteroendocrine cell differentiation (25); endothelial cell differentiation (35); Sertoli cell differentiation (1); mesenchymal to epithelial transition (4); hepatoblast differentiation (1); ionocyte differentiation (3); lens fiber cell differentiation (14); hepatocyte differentiation (5); epithelial cell fate commitment (8)
